# homotypic cell-cell adhesion (GO:0034109)

Organism: Mus musculus
Source: miEAA, GO Annotations indirect mature

microRNAs (45):
mmu-let-7b-5p, mmu-miR-1192, mmu-miR-124-3p, mmu-miR-136-5p, mmu-miR-149-5p, mmu-miR-16-5p, mmu-miR-17-5p, mmu-miR-181a-5p, mmu-miR-190a-5p, mmu-miR-19b-3p, mmu-miR-210-3p, mmu-miR-223-3p, mmu-miR-24-3p, mmu-miR-26a-5p, mmu-miR-297a-5p, mmu-miR-297b-5p, mmu-miR-297c-5p, mmu-miR-3065-5p, mmu-miR-30e-5p, mmu-miR-324-3p, mmu-miR-338-5p, mmu-miR-340-5p, mmu-miR-34b-5p, mmu-miR-362-5p, mmu-miR-425-5p,
mmu-miR-466d-5p, mmu-miR-466h-5p, mmu-miR-466i-5p, mmu-miR-466j, mmu-miR-466k, mmu-miR-466l-3p, mmu-miR-466l-5p, mmu-miR-466m-5p, mmu-miR-466n-5p, mmu-miR-471-3p, mmu-miR-488-3p, mmu-miR-495-3p, mmu-miR-541-5p, mmu-miR-669m-5p, mmu-miR-694, mmu-miR-696, mmu-miR-709, mmu-miR-741-3p, mmu-miR-758-3p, mmu-miR-9-5p
